Organism: Macaca mulatta
Source: Gene Ontology annotations
Aspect: molecular function
Evidence codes: IEA electronic annotation

Genes annotated directly (2):
- FBLL1 (fibrillarin like 1): enables, IEA
- FTSJ3: enables, IEA

Further genes annotated to more specific terms (4):
- HENMT1 (HEN methyltransferase 1)
- MRM1 (mitochondrial rRNA methyltransferase 1)
- MRM2 (mitochondrial rRNA methyltransferase 2)
- MRM3 (mitochondrial rRNA methyltransferase 3)

GO term: RNA 2'-O-methyltransferase activity
Catalysis of the reaction: S-adenosyl-L-methionine + RNA = S-adenosyl-L-homocysteine + RNA containing 2'-O-methylribonucleotide.
Identifier: GO:0062105
Parent terms: is a O-methyltransferase activity; is a RNA methyltransferase activity
Child terms with annotated genes: rRNA (uridine-2'-O-ribose)-methyltransferase activity (2); rRNA (guanosine-2'-O-ribose)-methyltransferase activity (2); small RNA 2'-O-ribose methyltransferase activity (1)
